Organism: Rattus norvegicus
Source: Rat Genome Database disease ontology annotations
Evidence codes: ISO sequence orthology

Genes annotated directly (1):
- Adcy5 (adenylate cyclase 5): ISO from CTD; ISO from ClinVar PMID:22782511

Disease: Dyskinesia with Orofacial Involvement
Identifier: DOID:9007924
Synonyms: familial dyskinesia with facial myokymia; FDFM
Parent terms: is a Myokymia; is a Dyskinesias
Child terms with annotated genes: Dyskinesia with Orofacial Involvement, Autosomal Recessive (1); Dyskinesia with Orofacial Involvement, Autosomal Dominant (1)
